Organism: Mus musculus
Source: Enrichr library MGI Mammalian Phenotype Level 4 2024
Set type: genes associated with a phenotype
Resource: http://www.informatics.jax.org/

Genes (214):
Ace2, Adamdec1, Adamts13, Adcyap1r1, Adh5, Ahr, Aicda, Ank1, Asgr1, Asgr2, Ash1l, Atf2, Atg16l1, Bcl10, Bcl3, Bcl6, Bpifa1, C1qa, C3, C5ar1, Ca2, Camp, Capg, Cav1, Cblif,
Cby1, Ccr2, Ccr5, Cd1d1, Cd274, Cd40, Cd47, Cd5l, Cd82, Cdh1, Cebpb, Cebpe, Cerk, Cfb, Cfd, Cftr, Chrna3, Clec12a, Clec4d, Clic4, Csf2, Csf3, Cux1, Cxcr2, Cyba,
Cybb, Dapp1, Cr2, Defb1, DEFB4A, Dmp1, Dusp1, E2f4, Lbp, Elane, Fasl, Fas, Fbxo7, FCGR1A, Fcna, Fes, Fgg, Fos, Fpr1, G6pc3, Gbp7, Gkn2, Gpc3, Gpr15, Grn,
Gsdma, Hc, HLA-DMA, HLA-E, HLA-G, Hnrnpd, Hrh1, Hsf1, Ifne, Ifng, Ifngr1, Ifngr2, Ikzf1, Il10, Il12b, Il17b, Il17re, Il18, Il1b, Il1r1, Il23a, Il27ra, Il6, Inava, Rif1,
Irak4, Irf4, Irgm1, Itgam, Itgax, Itgb2, Jak3, Jam3, Jchain, Jdp2, Kif1c, Kmt2e, Lcn2, Lgals3, Lrig1, Lta, Ltb, Ly96, Lyst, Map2k3, Mapkapk2, Marco, Mir155, Mmp10, Mmp3,
Mmp8, Mst1r, Muc5b, Myd88, Naip1, Ncf4, Nfkb1, Nlrc4, Nos2, Nos3, Nr1h2, Nr1h3, Oca2, Olfm4, Padi4, Pdlim2, Pglyrp1, Pigr, Pik3cg, Pik3r1, Pla2g7, Plac8, Plaur, Pml, Pon2,
Prf1, Prkce, Ptx3, Rac2, Rag2, Raph1, Rasa4, Rel, Relb, Rhbdf2, Rorc, Cd36, Scd1, Sele, Selp, SERPINB1, Serpine1, Setdb2, Sftpa1, Spp1, Sh3bp2, Siglec1, Slc11a1, Slc12a2, Slc29a3,
SLFN12, Slpi, Smpd1, Snx8, Sp140, Spib, Spns2, Spta1, St6gal1, Stat1, Stat4, Stk38, Tfpi2, Tgm6, Ticam1, Tirap, Tlr1, Tlr2, Tlr4, Tlr5, Tnf, Tnfrsf1a, Tnfrsf1b, Tnfsf12, Lcp1,
Tpsab1, Tradd, Trim8, Trp73, Trpm2, Trpv2, Trpv3, Ubd, Umod, Unc93b1, Usp18, Vsig4, Vwf, ZNF292

Gene list: Increased Susceptibility To Bacterial Infection MP:0002412
